mmu-miR-471-5p
Mus musculus, Enrichr library TargetScan microRNA 2017

Set type: predicted targets of a microRNA
Resource: http://www.targetscan.org/

Genes (253):
Aadacl2, Acsl3, Acsl4, Acsl5, Adprh, Aff4, Agtr2, Akain1, App, Arcn1, Arglu1, Arhgap44, Arpp19, Arsj, Atf7ip, Atp6ap2, Atxn3, Bach2, Bclaf1, Best2, Bmp3, Btbd7, C11ORF54, C1ORF198, C2ORF68,
C5ORF30, Cbx2, Ccnj, Ccnyl1, Cd2bp2, Cdk1, Cdk14, Cep19, Cep68, Cep97, Cerk, Cfap263, Chic1, Cldn16, Cln5, Clta, Cnst, Cntn1, Col11a1, Copg1, Creg1, Crem, Ahrr, Dclk1, Dcp2,
Dhx33, Dna2, Dnajc18, Dynlt5, E2f3, E2f7, Edem1, Edn3, Eef2k, Eif2b1, Eogt, Exoc8, Eya1, Fam114a2, Fam13b, Fam13c, Fam81a, Fhdc1, Foxd1, Gabrb2, Gch1, Gdnf, Gipc3, Gnrhr, Gpn3,
Gpr107, Grik2, Grm7, Hcn1, Hfe, Hoxa3, Ift80, Il33, Il36b, Il6st, Ino80d, Iqschfp, Itpkc, Kctd3, Kdelr1, Kdm4c, Kdm5a, KIAA0408, Kif5c, Klf13, Klf8, Kncn, Kpna4, Lamc1, Lamp2,
Ldlrad4, Lgi3, Lgsn, Lifr, Lnx1, Lox, Lrrc19, Lysmd3, Lzts1, Mal2, Maml3, Map3k13, Mdga2, Mettl8, Mgat5b, Mocs3, Mpp3, Mpzl1, Mre11a, Mrfap1, Mtcl3, Mtrr, Mtus1, Muc1, Muc20,
Myo16, Myoz3, Nav1, Ncam1, Nherf1, Nkx3-1, Nkx3-2, Npas2, Nrxn2, Nsf, Nubpl, Otor, Pafah1b2, Pax8, Pbk, PBOV1, Pclo, Pcsk1, Pde8b, Pdzd2, Pgm2l1, Pgr, Phf20l1, Phldb2, Phlpp1,
Phyhipl, Piezo1, Piezo2, Plag1, Plekhb2, Ppm1e, Ppp1r13b, Prkab1, Prkce, PRR34, Prrg1, Prune1, Psen1, Ptgr2, Ptpn14, Pxdn, Qrsl1, Rab17, Rab20, Rab3ip, Rasl10b, Rbm33, Rcbtb2, Rcc1, Reep3,
Rragd, Rundc3b, Samd7, Schip1, Scrn1, Sdc4, Sdr9c7, Sfmbt2, Sft2d3, Siglec15, Sik1, Sim2, Slc5a12, Slfnl1, Smad5, Smarcc2, Smc2, Smg1, Snrk, Sorl1, Sox11, Srek1ip1, Stk39, Stx16, Sv2b,
Svip, Tbc1d14, Tbc1d15, Tcf4, Tef, Tent2, Tll2, Tm9sf3, TMEM155, Tmem161b, Tmem163, Tmem26, Tmem37, Tmem50b, Tnrc6a, Tomm20, Tprg1, Trmt9b, Tspan14, Ttk, Twf1, Ube2d1, Ube2r2, Ubxn10, Unc80,
Unkl, Usp46, Vash2, Vma21, Vsx2, Vtcn1, Wbp1l, Wdr36, Wdr72, Wdr83os, Xpo1, Yaf2, Yap1, Zbtb41, Zbtb8b, Zc3h13, Zc3h6, Zdhhc20, Zeb2, Zfp451, Zfp488, Zfp652, Zfp90, Zmat3, ZNF582,
Zranb1, Zranb2, Zzef1
